Organism: Mus musculus
Source: MouseCyc, ConsensusPathDB

Genes (1):
- Acly (ATP citrate lyase)

Pathway: acetyl-CoA biosynthesis (from citrate)
